# CEP89

Organism: Homo sapiens
Source: miEAA, NPInter precursor

microRNAs (2):
- hsa-mir-122
- hsa-mir-421
